Disease: adenylosuccinase lyase deficiency
Species: Homo sapiens
Database: Alliance of Genome Resources disease annotations
Description: An amino acid metabolic disorder that is characterized by microcephaly, aggressive behavior, cerebellar hypoplasia and seizures, has material basis in autosomal recessive inheritance of mutation in the ADSL gene resulting in adenylosuccinate lyase deficiency.
Identifier: DOID:0050762
Synonyms: adenylosuccinase deficiency; adenylosuccinate lyase deficiency; ADSLD; ADSL deficiency; succinylpurinemic autism
Parent terms: is a autistic disorder; is a purine-pyrimidine metabolic disorder; is a amino acid metabolic disorder
Evidence codes: IAGP association of genotype and phenotype; IEA electronic annotation

Associated genes (1):
- ADSL (adenylosuccinate lyase): implicated, IAGP | implicated via orthology, IEA based on adsl-1 (Cel)
